GO term: phosphopyruvate hydratase activity
Species: Danio rerio
Database: Gene Ontology annotations
Description: Catalysis of the reaction: 2-phospho-D-glycerate = phosphoenolpyruvate + H2O.
Identifier: GO:0004634
Synonyms: 2-phospho-D-glycerate-hydrolase activity
Parent terms: is a hydro-lyase activity
Aspect: molecular function
Evidence codes: IBA biological aspect of ancestor; IEA electronic annotation; ISS sequence or structural similarity

Genes annotated directly (2):
- eno4 (enolase 4): enables, IEA; ISS; IBA
- eno1a (enolase 1a, (alpha)): enables, IEA; IBA
